Organism: Caenorhabditis elegans
Source: WormBase phenotype annotations

Genes whose perturbation gives this phenotype (237):
- act-4: (RNAi) WBPaper00038381
- air-1 (Aurora kinase): (RNAi) WBPaper00038381
- apb-1: (RNAi) WBPaper00038381
- aps-1: (RNAi) WBPaper00056424
- arf-1: (RNAi) WBPaper00038381
- arx-1: (RNAi) WBPaper00056424
- atln-1: (RNAi) WBPaper00038381
- atp-3: (RNAi) WBPaper00038381
- B0511.19: (RNAi) WBPaper00036429
- bcas-2: (RNAi) WBPaper00038381
- bir-2: (RNAi) WBPaper00036429
- bud-31: (RNAi) WBPaper00038381
- byn-1: (RNAi) WBPaper00036429
- C18D4.t1: (RNAi) WBPaper00036429
- C47E8.11: (RNAi) WBPaper00036429
- C47E8.t1: (RNAi) WBPaper00036429
- C47G2.3: (RNAi) WBPaper00038381
- C48E7.1: (RNAi) WBPaper00036429
- C52E4.12: (RNAi) WBPaper00036429
- C52E4.7: (RNAi) WBPaper00036429
- cap-1: (RNAi) WBPaper00038381
- ccf-1: (RNAi) WBPaper00038381
- ccm-3: (RNAi) WBPaper00038381
- cct-1: (RNAi) WBPaper00038381
- cct-4: (RNAi) WBPaper00038381
- cct-5: (RNAi) WBPaper00038381
- cct-6: (RNAi) WBPaper00038381
- cdc-25.1: (RNAi) WBPaper00038381
- cdk-1: (RNAi) WBPaper00038381
- cgh-1: (RNAi) WBPaper00026846; (RNAi) WBPaper00038381
- copa-1: (RNAi) WBPaper00038381
- copb-1 (Coatomer subunit beta): (RNAi) WBPaper00038381
- copb-2: (RNAi) WBPaper00038381
- copd-1: (RNAi) WBPaper00038381
- copz-1 (putative coatomer subunit zeta): (RNAi) WBPaper00038381
- cpsf-1: (RNAi) WBPaper00038381
- csr-1: (RNAi) WBPaper00035270
- cyb-3: (RNAi) WBPaper00038381
- cyk-4: (RNAi) WBPaper00038381
- cyl-1 (Cyclin L homolog cyl-1): (RNAi) WBPaper00036429
- daf-2: (allele) WBPaper00045103
- dars-1: (RNAi) WBPaper00038381
- dcaf-13 (DDB1- and CUL4-associated factor 13): (RNAi) WBPaper00036429
- ddb-1: (RNAi) WBPaper00036429
- dhc-1: (RNAi) WBPaper00038381
- dlc-1: (RNAi) WBPaper00035192
- drh-3: (RNAi) WBPaper00027057; (RNAi) WBPaper00035270
- E02H1.1: (RNAi) WBPaper00036429
- ect-2: (RNAi) WBPaper00038381
- eef-2: (RNAi) WBPaper00038381
- eftu-2: (RNAi) WBPaper00038381
- egg-3: (RNAi) WBPaper00038381
- egg-6 (Leucine-rich repeat-containing protein egg-6): (RNAi) WBPaper00038381
- ego-1: (RNAi) WBPaper00035270
- eif-3.D: (RNAi) WBPaper00038381
- ekl-1: (RNAi) WBPaper00035270
- elb-1: (RNAi) WBPaper00026616
- elc-1: (RNAi) WBPaper00026616
- elt-1 (GATA-type domain-containing protein;Transcription factor elt-1): (RNAi) WBPaper00056424
- emb-1: (RNAi) WBPaper00025054
- erfa-3 (GTP-eEF1A C-terminal domain-containing protein;Tr-type G domain-containing protein): (RNAi) WBPaper00038381
- F02E9.3: (RNAi) WBPaper00036429
- F13C5.1: (RNAi) WBPaper00036429
- F21D5.7: (RNAi) WBPaper00038381
- F29C6.1: (RNAi) WBPaper00038381
- F38A1.8: (RNAi) WBPaper00038381
- F45E12.5: (RNAi) WBPaper00036429
- F45G2.8: (RNAi) WBPaper00038381
- F49C12.12: (RNAi) WBPaper00038381
- F57B9.8: (RNAi) WBPaper00036429
- F59C6.12: (RNAi) WBPaper00038381
- fbxb-72: (RNAi) WBPaper00038381
- fdps-1: (RNAi) WBPaper00038381; (RNAi) WBPaper00038171
- fkh-6: (RNAi) WBPaper00038381
- gasr-8: (RNAi) WBPaper00036429
- gck-1: (RNAi) WBPaper00038381
- gcy-33: (RNAi) WBPaper00036429
- gex-2: (RNAi) WBPaper00056424
- gld-1: (RNAi) WBPaper00038381; (RNAi) WBPaper00049105
- gld-2: (RNAi) WBPaper00038381
- glp-1: (allele) WBPaper00045103
- gpb-1: (RNAi) WBPaper00038381
- grl-17: (RNAi) WBPaper00036429
- gtf-2H1: (RNAi) WBPaper00036429
- hcp-3: (RNAi) WBPaper00038381
- hmgr-1: (RNAi) WBPaper00038381
- hmgs-1: (RNAi) WBPaper00038381
- hsp-1: (RNAi) WBPaper00038381
- hsp-4: (RNAi) WBPaper00038381
- hsp-90: (RNAi) WBPaper00038381
- ifet-1: (RNAi) WBPaper00038381
- iff-1: (RNAi) WBPaper00038381
- ifg-1: (RNAi) WBPaper00031847
- ima-3: (RNAi) WBPaper00004711; (RNAi) WBPaper00038381
- K09H11.11: (RNAi) WBPaper00036429
- K10D2.5: (RNAi) WBPaper00025054
- K12H4.3: (RNAi) WBPaper00036429
- knl-2: (RNAi) WBPaper00038381
- lam-1: (RNAi) WBPaper00038381
- let-70: (RNAi) WBPaper00038381
- let-716: (RNAi) WBPaper00036429
- let-754: (RNAi) WBPaper00038381
- lin-26: (allele) WBPaper00002551
- lin-3: (RNAi) WBPaper00038381
- lin-41: (RNAi) WBPaper00038381
- lin-45: (RNAi) WBPaper00038381
- lin-5: (allele) WBPaper00000008
- lin-53: (RNAi) WBPaper00004811
- lit-1: (RNAi) WBPaper00056424
- lmn-1: (RNAi) WBPaper00038381; (RNAi) WBPaper00004416
- mbk-2: (RNAi) WBPaper00056424
- mcm-4 (DNA replication licensing factor mcm-4): (RNAi) WBPaper00025054
- mdt-15: (RNAi) WBPaper00038381
- mel-28: (allele) WBPaper00051423; (RNAi) WBPaper00051423
- mep-1: (RNAi) WBPaper00005605
- met-2: (RNAi) WBPaper00036429
- mex-3: (RNAi) WBPaper00056424
- mex-5 (Zinc finger protein mex-5): (RNAi) WBPaper00056424
- mff-2: (RNAi) WBPaper00036429
- mig-22 (Chondroitin sulfate synthase mig-22): (RNAi) WBPaper00038381
- mog-5: (RNAi) WBPaper00038381
- mog-7: (RNAi) WBPaper00038381
- mom-2: (RNAi) WBPaper00056424
- mppe-1: (RNAi) WBPaper00036429
- mup-2 (Troponin T): (RNAi) WBPaper00038381
- ndub-10 (NADH dehydrogenase): (RNAi) WBPaper00038381
- noah-2: (RNAi) WBPaper00038381
- noca-1: (RNAi) WBPaper00038381
- npp-10: (RNAi) WBPaper00038381
- npp-7: (RNAi) WBPaper00038381
- nst-1: (RNAi) WBPaper00036429
- nud-1: (RNAi) WBPaper00038381
- orai-1: (RNAi) WBPaper00038381
- paa-1: (RNAi) WBPaper00038381
- pab-1: (RNAi) WBPaper00038381
- pap-1: (RNAi) WBPaper00036429
- pas-3: (RNAi) WBPaper00038381
- pas-6: (RNAi) WBPaper00038381
- pat-10: (RNAi) WBPaper00038381
- pat-3: (RNAi) WBPaper00038381
- pat-4: (RNAi) WBPaper00038381
- pbs-2: (RNAi) WBPaper00038381
- pbs-3: (RNAi) WBPaper00038381
- pbs-4: (RNAi) WBPaper00038381
- pcf-11: (RNAi) WBPaper00038381
- pes-8: (RNAi) WBPaper00038381
- plc-1: (RNAi) WBPaper00038381
- plc-3: (RNAi) WBPaper00038381
- plrg-1: (RNAi) WBPaper00038381
- pod-1: (RNAi) WBPaper00038381
- pold-1: (RNAi) WBPaper00025054; (RNAi) WBPaper00004449
- pop-1: (RNAi) WBPaper00056424
- prp-19 (Pre-mRNA-processing factor 19): (RNAi) WBPaper00038381
- prp-8: (RNAi) WBPaper00038381
- puf-5: (RNAi) WBPaper00029045
- puf-6: (RNAi) WBPaper00029045
- puf-7: (RNAi) WBPaper00029045
- R05D3.12: (RNAi) WBPaper00036429
- R11.t2: (RNAi) WBPaper00036429
- R11.t3: (RNAi) WBPaper00036429
- R13A5.7: (RNAi) WBPaper00036429
- rab-11.1: (RNAi) WBPaper00038381
- ran-2: (RNAi) WBPaper00038381
- ran-3: (RNAi) WBPaper00038381
- rga-3: (RNAi) WBPaper00038381
- rho-1: (RNAi) WBPaper00038381
- riok-1: (RNAi) WBPaper00046459
- rnr-2: (RNAi) WBPaper00038381
- rog-1: (RNAi) WBPaper00038381
- rpl-11.1: (RNAi) WBPaper00036429
- rpn-1: (RNAi) WBPaper00038381
- rpn-2: (RNAi) WBPaper00038381
- rpn-3 (26S proteasome non-ATPase regulatory subunit 3): (RNAi) WBPaper00038381
- rpn-7 (26S proteasome non-ATPase regulatory subunit 6): (RNAi) WBPaper00038381
- rps-24: (RNAi) WBPaper00038381
- rpt-1: (RNAi) WBPaper00038381
- rpt-3: (RNAi) WBPaper00038381
- rpt-5: (RNAi) WBPaper00038381
- san-1: (RNAi) WBPaper00026995
- sar-1: (RNAi) WBPaper00038381
- sds-22 (Protein phosphatase 1 regulatory subunit SDS22 homolog): (RNAi) WBPaper00025054
- sec-16A.1: (RNAi) WBPaper00038381
- sec-61.A: (RNAi) WBPaper00038381
- set-22: (RNAi) WBPaper00036429
- sftb-1: (RNAi) WBPaper00038381
- skp-1: (RNAi) WBPaper00038381; (RNAi) WBPaper00045565
- sly-1: (RNAi) WBPaper00038381
- smc-4: (RNAi) WBPaper00036429
- snap-1: (RNAi) WBPaper00038381
- snf-10: (RNAi) WBPaper00036429
- snr-1: (RNAi) WBPaper00038381
- snr-2: (RNAi) WBPaper00038381
- snr-4: (RNAi) WBPaper00038381
- snr-6: (RNAi) WBPaper00038381
- spcs-2: (RNAi) WBPaper00038381
- spig-1: (RNAi) WBPaper00036429
- srpa-68: (RNAi) WBPaper00038381
- stt-3: (RNAi) WBPaper00038381
- syf-3: (RNAi) WBPaper00038381
- T05G5.17: (RNAi) WBPaper00038381
- T07A9.14: (RNAi) WBPaper00038381
- T10B5.3: (RNAi) WBPaper00036429
- T19A6.4: (RNAi) WBPaper00036429
- tads-1: (RNAi) WBPaper00038381
- tba-1: (RNAi) WBPaper00038381
- tbg-1: (RNAi) WBPaper00038381
- tbx-33: (RNAi) WBPaper00038381
- teg-4: (RNAi) WBPaper00038381
- tfg-1: (RNAi) WBPaper00032029
- timm-23: (RNAi) WBPaper00038381
- toe-1: (RNAi) WBPaper00036429
- top-3A: (RNAi) WBPaper00005100
- tpxl-1: (RNAi) WBPaper00038381
- ttr-14: (RNAi) WBPaper00038381
- txt-17 (transcellular chaperone signaling (x)cross tissue): (RNAi) WBPaper00036429
- uaf-2: (RNAi) WBPaper00038381
- uba-1 (E1 ubiquitin-activating enzyme): (RNAi) WBPaper00038381
- vab-1: (RNAi) WBPaper00056424
- vha-1: (RNAi) WBPaper00038381
- vha-10: (RNAi) WBPaper00038381
- vha-13: (RNAi) WBPaper00038381
- vha-14: (RNAi) WBPaper00038381
- vha-16: (RNAi) WBPaper00038381
- vha-19 (V-type proton ATPase subunit S1): (RNAi) WBPaper00038381
- vha-2: (RNAi) WBPaper00038381
- vha-4 (V-type proton ATPase 21 kDa proteolipid subunit c''): (RNAi) WBPaper00038381
- vha-8 (V-type proton ATPase subunit E): (RNAi) WBPaper00038381
- vha-9: (RNAi) WBPaper00038381
- vrk-1: (RNAi) WBPaper00025054
- W04D2.4: (RNAi) WBPaper00036429
- wdr-12: (RNAi) WBPaper00036429
- wee-1.3: (RNAi) WBPaper00038381
- wrm-1 (Armadillo repeat-containing protein wrm-1): (RNAi) WBPaper00056424
- Y47G6A.9: (RNAi) WBPaper00036429
- Y54G2A.15 (SCP domain-containing protein): (RNAi) WBPaper00038381
- Y75B12B.11: (RNAi) WBPaper00036429
- ykt-6: (RNAi) WBPaper00038381

Further genes annotated to more specific terms (293):
erfa-1, his-57, lin-65, rpt-4, cec-4, top-2, let-805, rps-23, exos-9, cox-5B, bcl-7, B0041.9, Y54F10AR.1, atx-2, npp-12, F01G10.9, snr-7, nmy-2, imb-3, air-2, rrsr-1, rack-1, eif-2Bdelta, K11H12.13, 21ur-12960,
C16A3.11, rpl-18A, npp-19, rpl-36A, aspm-1, npp-4, hcp-1, set-4, nspb-5, R151.11, F54E7.11, npp-3, rpl-26, C16A3.6, npp-22, H06I04.8, rps-5, rps-28, clk-1, adsl-1, C03D6.1, F28D1.13, npr-30, nspb-3, rpl-15,
ZK686.2, rpl-18, rrp-1, rps-20, spt-16, lars-1, mcm-6, ned-8, pot-1, capg-1, vha-11, let-502, rmd-1, etr-1, R151.12, arl-5, rps-13, inx-9, ucr-1, chs-1, his-68, B0250.19, attf-2, rpl-39, vps-4,
ints-4, knl-3, set-1, pri-2, lsm-5, brc-1, inx-14, F26E4.14, rpl-32, mrg-1, rps-19, rps-17, ncl-2, rps-7, F28C6.11, mek-2, npl-4.1, his-65, rpl-30, rars-1, rps-2, hcp-4, sup-40, dpy-27, bec-1,
Y43F4B.12, aos-1, rps-27A, rpl-17, dut-1, lpd-7, mix-1, ran-1, rps-10, npp-13, rad-51, egl-45, knl-1, his-61, rps-29, rps-26, sir-2.1, rpl-6, rpl-35, eif-3.I, klp-19, rps-12, sna-3, Y43F4B.11, Y57E12AL.6,
him-10, rsl-24D1, rpa-1, rpl-23, mrpl-47, rplp-0, cmd-1, cul-4, wdr-20, paqr-2, cin-4, fem-3, lelo-4, syf-1, snfc-5, F33D11.10, npl-4.2, rps-21, rab-1, ani-2, let-60, syp-3, atad-3, rfc-1, ncl-1,
eif-6, rpl-7A, rps-3A, R151.13, rnr-1, gbf-1, ndc-80, rpn-6.1, npp-1, icp-1, rps-3, spcs-3, mei-1, gars-1, rpl-8, rpl-35A, K11H12.12, T07G12.20, plk-1, baf-1, mett-10, mcm-7, eif-2beta, nhr-23, cye-1,
dpy-30, klp-16, C03H5.10, epi-1, brd-1, prp-4, Y24D9A.9, ctps-1, zim-2, trcs-2, mpk-1, npp-2, eif-2gamma, puf-11, rpl-12, mesp-1, inx-8, rps-9, rpl-3, arf-5, B0412.7, lig-1, tag-307, rpl-13A, ubq-1,
cyb-2.2, rpl-10a, nspb-1, C18A3.3, his-47, mdt-19, F58B6.11, snr-5, imb-1, cki-1, npp-9, cyb-1, nspb-4, Y48G8AL.7, T06E6.1, cdc-5L, rec-8, fasn-1, T01C3.11, kin-19, rps-16, rsr-2, sas-5, ZC434.4, dpy-21,
atp-2, npp-6, cyk-3, cyb-2.1, rpl-13, exoc-8, nspb-2, rbx-1, npp-11, rps-15, pcn-1, zyg-11, F53G12.12, coh-3, act-5, rpl-31, puf-3, hcp-2, rpl-4, eef-1A.1, rike-1, mcm-5, syx-4, ima-2, npp-20,
ubq-2, Y24D9A.10, F10E7.9, fbxa-6, memi-3, perm-3, fib-1, snap-29, K04C2.t3, pbs-5, eif-3.C, ostb-1, csn-6, smgl-1, nog-1, txdc-9, F44G4.1, sec-12, let-92, rps-8, ify-1, rps-11, him-1, B0412.6, mup-4,
nmt-1, npp-8, rpl-14, pygo-1, rnp-4, rpsa-1, npp-5, sart-3, H06I04.9, rpl-9, mrps-10, mfap-1, cars-1, cTel54X.2, rpl-7, F32E10.5, pole-1, lpin-1

Phenotype: nuclear appearance variant
The morphological appearance of nuclei differs from control animals.
Identifier: WBPhenotype:0001028
Parent terms: is a cell component morphology variant
Child terms with annotated genes: nuclear rotation variant (1); nucleolus variant (50); nuclear morphology variation early emb (64); chromosome morphology variant (48); nuclear envelope organization variant (46); nuclear size abnormal (272)
